Organism: Mus musculus
Source: miEAA, KEGG mature

microRNAs (170):
mmu-let-7b-5p, mmu-miR-101a-3p, mmu-miR-105, mmu-miR-106b-5p, mmu-miR-10a-5p, mmu-miR-10b-5p, mmu-miR-1187, mmu-miR-1195, mmu-miR-1198-5p, mmu-miR-1199-5p, mmu-miR-124-3p, mmu-miR-129-1-3p, mmu-miR-129-2-3p, mmu-miR-129-5p, mmu-miR-1306-5p, mmu-miR-133a-3p, mmu-miR-134-5p, mmu-miR-136-5p, mmu-miR-139-5p, mmu-miR-141-3p, mmu-miR-142a-3p, mmu-miR-143-3p, mmu-miR-149-5p, mmu-miR-150-5p, mmu-miR-153-3p,
mmu-miR-155-5p, mmu-miR-15a-5p, mmu-miR-17-5p, mmu-miR-181a-5p, mmu-miR-181b-5p, mmu-miR-181c-5p, mmu-miR-181d-5p, mmu-miR-182-5p, mmu-miR-185-5p, mmu-miR-187-3p, mmu-miR-1896, mmu-miR-1912-3p, mmu-miR-1927, mmu-miR-1933-5p, mmu-miR-1955-3p, mmu-miR-199a-3p, mmu-miR-199b-3p, mmu-miR-19b-3p, mmu-miR-1b-5p, mmu-miR-200b-3p, mmu-miR-200c-3p, mmu-miR-202-5p, mmu-miR-203-3p, mmu-miR-207, mmu-miR-20a-5p,
mmu-miR-216b-5p, mmu-miR-223-3p, mmu-miR-24-3p, mmu-miR-26a-5p, mmu-miR-26b-5p, mmu-miR-291a-3p, mmu-miR-294-3p, mmu-miR-295-3p, mmu-miR-297a-5p, mmu-miR-297b-3p, mmu-miR-297b-5p, mmu-miR-297c-5p, mmu-miR-298-5p, mmu-miR-301b-3p, mmu-miR-302a-3p, mmu-miR-302b-3p, mmu-miR-302d-3p, mmu-miR-3059-5p, mmu-miR-3064-5p, mmu-miR-3067-5p, mmu-miR-3082-5p, mmu-miR-3085-3p, mmu-miR-3086-3p, mmu-miR-3087-3p, mmu-miR-3089-5p,
mmu-miR-3097-3p, mmu-miR-3098-3p, mmu-miR-30e-5p, mmu-miR-3100-3p, mmu-miR-3102-3p, mmu-miR-3103-3p, mmu-miR-3110-5p, mmu-miR-324-3p, mmu-miR-329-3p, mmu-miR-331-3p, mmu-miR-335-3p, mmu-miR-339-5p, mmu-miR-340-5p, mmu-miR-346-5p, mmu-miR-3470a, mmu-miR-3470b, mmu-miR-3473a, mmu-miR-34b-5p, mmu-miR-3572-3p, mmu-miR-362-3p, mmu-miR-362-5p, mmu-miR-363-5p, mmu-miR-376c-3p, mmu-miR-378a-3p, mmu-miR-423-3p,
mmu-miR-425-5p, mmu-miR-431-5p, mmu-miR-451a, mmu-miR-466a-3p, mmu-miR-466a-5p, mmu-miR-466b-3p, mmu-miR-466c-3p, mmu-miR-466d-3p, mmu-miR-466d-5p, mmu-miR-466e-3p, mmu-miR-466e-5p, mmu-miR-466f-3p, mmu-miR-466i-3p, mmu-miR-466i-5p, mmu-miR-466k, mmu-miR-466l-5p, mmu-miR-466m-3p, mmu-miR-466n-3p, mmu-miR-466n-5p, mmu-miR-466o-3p, mmu-miR-466p-3p, mmu-miR-466p-5p, mmu-miR-466q, mmu-miR-467b-5p, mmu-miR-467f,
mmu-miR-467g, mmu-miR-504-5p, mmu-miR-5101, mmu-miR-511-3p, mmu-miR-5112, mmu-miR-5113, mmu-miR-5125, mmu-miR-5127, mmu-miR-5135, mmu-miR-539-5p, mmu-miR-541-5p, mmu-miR-542-3p, mmu-miR-574-5p, mmu-miR-592-5p, mmu-miR-665-3p, mmu-miR-669c-3p, mmu-miR-669e-5p, mmu-miR-669f-3p, mmu-miR-669g, mmu-miR-669m-3p, mmu-miR-669n, mmu-miR-683, mmu-miR-686, mmu-miR-692, mmu-miR-693-5p,
mmu-miR-694, mmu-miR-703, mmu-miR-706, mmu-miR-709, mmu-miR-712-5p, mmu-miR-717, mmu-miR-741-3p, mmu-miR-743a-3p, mmu-miR-743b-3p, mmu-miR-758-3p, mmu-miR-759, mmu-miR-7a-1-3p, mmu-miR-7a-2-3p, mmu-miR-7b-5p, mmu-miR-875-3p, mmu-miR-876-5p, mmu-miR-882, mmu-miR-9-5p, mmu-miR-935, mmu-miR-96-5p

microRNA set: Retrograde endocannabinoid signaling
